Organism: Homo sapiens
Source: Rat Genome Database disease ontology annotations
Evidence codes: IAGP association of genotype and phenotype

Genes annotated directly (1):
- TCF3 (transcription factor 3): IAGP from ClinVar PMID:17576681; IAGP from ClinVar PMID:25741868; IAGP from ClinVar PMID:28492532

Disease: Agammaglobulinemia 8
Identifier: DOID:9008152
Synonyms: AGM8; TCF3-RELATED CONDITION
Parent terms: is a agammaglobulinemia
Child terms with annotated genes: agammaglobulinemia 8A (1); agammaglobulinemia 8B (1)
